microRNA set: ABCD1
Species: Homo sapiens
Database: miEAA, miRTarBase mature

microRNAs (4):
hsa-miR-23a-3p, hsa-miR-96-5p, hsa-miR-615-3p, hsa-miR-26b-5p
